# Macrophage, Lymph

Organism: Homo sapiens
Source: CellMarker 2.0
Tissue: Lymph
Condition: normal

Marker genes (3):
- MARCO (macrophage receptor with collagenous structure): experiment (PMID 31402260)
- CD209 (CD209 molecule): experiment (PMID 31402260)
- C1QA (complement C1q A chain): experiment (PMID 31402260)

Cell Ontology: CL:0000235
Papers: Single-Cell Survey of Human Lymphatics Unveils Marked Endothelial Cell Heterogeneity and Mechanisms of Homing for Neutrophils. Immunity 2019 (PMID 31402260)
